Organism: Homo sapiens
Source: Harmonizome dataset Reactome Pathways 2024
Set type: pathway
Association: protein-pathway associations from curated pathways
Measurement: association by literature curation

Genes (17):
BTG1, CAV1, CCNG2, CDKN1A, CDKN1B, FOXG1, FOXO1, FOXO3, FOXO4, GADD45A, KLF4, MSTN, PCBP4, RBL2, SMAD2, SMAD3, SMAD4

Gene set: FOXO-mediated transcription of cell cycle genes
Link: https://reactome.org/PathwayBrowser/#/R-HSA-9617828
